Organism: Homo sapiens
Source: Orphanet rare diseases and associated genes

Associated genes (20):
- ACTA2 (actin alpha 2, smooth muscle): disease-causing germline mutation(s), PMID:20301299
- EFEMP2 (EGF-like fibulin extracellular matrix protein 2): disease-causing germline mutation(s), PMID:22440127
- ELN (elastin): candidate gene tested, (not yet assessed) PMID:24932728
- FBN1 (fibrillin 1): disease-causing germline mutation(s), PMID:20301299
- FOXE3 (forkhead box E3): disease-causing germline mutation(s), PMID:26854927
- HEY2 (hes related family bHLH transcription factor with YRPW motif 2): disease-causing germline mutation(s) (loss of function), PMID:32820247
- LOX (lysyl oxidase): disease-causing germline mutation(s) (loss of function), PMID:26838787 PMID:27432961
- MAT2A (methionine adenosyltransferase 2A): candidate gene tested, PMID:25557781
- MFAP5 (microfibril associated protein 5): disease-causing germline mutation(s) (loss of function), PMID:25434006
- MYH11 (myosin heavy chain 11): disease-causing germline mutation(s), PMID:20301299
- MYLK (myosin light chain kinase): disease-causing germline mutation(s), PMID:20301299
- PRKG1 (protein kinase cGMP-dependent 1): disease-causing germline mutation(s) (gain of function), PMID:23910461
- SMAD2 (SMAD family member 2): disease-causing germline mutation(s) (loss of function), PMID:29967133
- SMAD3 (SMAD family member 3): disease-causing germline mutation(s), PMID:20301299
- SMAD4 (SMAD family member 4): disease-causing germline mutation(s), PMID:30809044
- TGFB2 (transforming growth factor beta 2): disease-causing germline mutation(s), PMID:22772371
- TGFB3 (transforming growth factor beta 3): disease-causing germline mutation(s) (loss of function), PMID:23824657 PMID:25835445
- TGFBR1 (transforming growth factor beta receptor 1): disease-causing germline mutation(s), PMID:20301299
- TGFBR2 (transforming growth factor beta receptor 2): disease-causing germline mutation(s), PMID:20301299
- THSD4 (thrombospondin type 1 domain containing 4): disease-causing germline mutation(s), PMID:32855533

Disease: Familial thoracic aortic aneurysm and aortic dissection
Familial thoracic aortic aneurysm and aortic dissection is a rare genetic vascular disease characterized by the familial occurrence of thoracic aortic aneurysm, dissection or dilatation affecting one or more aortic segments (aortic root, ascending aorta, arch or descending aorta) in the absence of any other associated disease. Depending on the size, location and progression rate of dilatation/dissection, patients may be asymptomatic or may present dyspnea, cough, jaw, neck, chest or back pain, head, neck or upper limb edema, difficulty swallowing, voice hoarseness, pale skin, faint pulse and/or numbness/tingling in limbs. Patients have increased risk of presenting life threatening aortic rupture.
Identifier: ORPHA:91387
Parent terms: is a Rare disease with thoracic aortic aneurysm and aortic dissection; is a Marfan syndrome and Marfan-related disorders
